Gene list: SC-198 (CCNE1)
Species: Homo sapiens
Database: Harmonizome dataset NURSA Protein Complexes
Set type: protein complex
Association: protein-protein complex associations by identification of protein in complex recovered using IP-MS
Measurement: protein complex by immuno-precipitation followed by mass spectrometry

Genes (33):
- DNAH5 (dynein axonemal heavy chain 5)
- SMAD9 (SMAD family member 9)
- ACTG1 (actin gamma 1)
- ADCY10 (adenylate cyclase 10)
- TUBA3E (tubulin alpha 3e)
- DNAJC5B (DnaJ heat shock protein family (Hsp40) member C5 beta)
- TUBB2A (tubulin beta 2A class IIa)
- TUBB6 (tubulin beta 6 class V)
- XIAP (X-linked inhibitor of apoptosis)
- WDR46 (WD repeat domain 46)
- GALNT18 (polypeptide N-acetylgalactosaminyltransferase 18)
- SCAF4 (SR-related CTD associated factor 4)
- SLC5A11 (solute carrier family 5 member 11)
- CCDC152 (coiled-coil domain containing 152)
- DCHS2 (dachsous cadherin-related 2)
- UBQLN1 (ubiquilin 1)
- ANO9 (anoctamin 9)
- CPD (carboxypeptidase D)
- HSPA1B (heat shock protein family A (Hsp70) member 1B)
- ESM1 (endothelial cell specific molecule 1)
- TUBB (tubulin beta class I)
- CSTPP1 (centriolar satellite-associated tubulin polyglutamylase complex regulator 1)
- ZNF461 (zinc finger protein 461)
- PKD1L1 (polycystin 1 like 1, transient receptor potential channel interacting)
- ARAP2 (ArfGAP with RhoGAP domain, ankyrin repeat and PH domain 2)
- CYP2C19 (cytochrome P450 family 2 subfamily C member 19)
- FADD (Fas associated via death domain)
- TUBB4B (tubulin beta 4B class IVb)
- TOP2A (DNA topoisomerase II alpha)
- HSPA2 (heat shock protein family A (Hsp70) member 2)
- HSPA6 (heat shock protein family A (Hsp70) member 6)
- DCD (dermcidin)
- NPM1 (nucleophosmin 1)
